Organism: Sus scrofa
Source: Gene Ontology annotations
Aspect: biological process
Evidence codes: IEA electronic annotation

Genes annotated directly (1):
- FTO (FTO alpha-ketoglutarate dependent dioxygenase): involved in, IEA

GO term: RNA repair
Any process that results in the repair of damaged RNA.
Identifier: GO:0042245
Parent terms: is a RNA metabolic process
